dysgammaglobulinemia
Saccharomyces cerevisiae S288C, Alliance of Genome Resources disease annotations

A selective immunoglobulin deficiency disease that is caused by a reduction in some types of gamma globulins.

Identifier: DOID:11702
Synonyms: dysgammaglobulinemias
Parent terms: is a selective immunoglobulin deficiency disease; is a blood protein disease
Child terms with annotated genes: hyperimmunoglobulin syndrome (2)
Evidence codes: IEA electronic annotation

Associated genes (1):
- UNG1 (uracil-DNA glycosylase): implicated via orthology, IEA based on UNG (Hsa)

Further genes annotated to more specific terms (1):
- ERG12 (mevalonate kinase)
